# YET1

Organism: Saccharomyces cerevisiae
Source: YeastEnrichr library PPI Hubs BioGRID 2018
Set type: interaction partners of the named gene

Genes (67):
AGP1, ALG1, ALG11, AQY1, AVT4, BFR1, BSD2, CAN1, CCR4, COS8, CSG2, CTR1, DED1, DHH1, ELO1, EMP24, EMP47, EPT1, ERG25, ERP5, FET3, GAS3, GPI2, GPI8, HXT1,
LAC1, MAL31, MMP1, NAB2, OPI1, PHO84, PHO86, PMT7, POM33, POM34, RPN1, SAC1, SCS2, SEC61, SEC63, SEC66, SGE1, SLK19, SMF3, SPC1, SSH1, SUR2, SWP1, TAT1, TNA1,
TPO1, TPO3, TSC13, UBC, UGA4, VMA16, VMA3, VPS73, VTH2, WBP1, YAF9, YET3, YHL042W, YHR140W, YPC1, YPL216W, YPL264C
